microRNA set: mantle cell lymphoma
Species: Mus musculus
Database: miEAA, MNDR mature

microRNAs (5):
mmu-miR-295-3p, mmu-miR-294-3p, mmu-miR-292a-3p, mmu-miR-291a-3p, mmu-miR-291b-3p
